# sterol binding (GO:0032934)

Organism: Homo sapiens
Source: miEAA, GO Annotations indirect mature

microRNAs (83):
hsa-miR-10a-5p, hsa-miR-124-3p, hsa-miR-1252-5p, hsa-miR-125a-5p, hsa-miR-1260b, hsa-miR-130a-3p, hsa-miR-130b-3p, hsa-miR-142-3p, hsa-miR-148b-3p, hsa-miR-1539, hsa-miR-155-5p, hsa-miR-181b-5p, hsa-miR-190a-3p, hsa-miR-192-3p, hsa-miR-203a-3p, hsa-miR-223-5p, hsa-miR-2467-3p, hsa-miR-26b-5p, hsa-miR-296-3p, hsa-miR-297, hsa-miR-301a-3p, hsa-miR-301b-3p, hsa-miR-30a-3p, hsa-miR-30d-3p, hsa-miR-30e-3p,
hsa-miR-3154, hsa-miR-3157-5p, hsa-miR-3179, hsa-miR-335-5p, hsa-miR-365a-3p, hsa-miR-3666, hsa-miR-3713, hsa-miR-3924, hsa-miR-4295, hsa-miR-4422, hsa-miR-449b-3p, hsa-miR-4510, hsa-miR-454-3p, hsa-miR-4640-5p, hsa-miR-4642, hsa-miR-4671-3p, hsa-miR-4691-3p, hsa-miR-4703-3p, hsa-miR-4711-5p, hsa-miR-4726-5p, hsa-miR-4733-5p, hsa-miR-4740-3p, hsa-miR-4762-5p, hsa-miR-4776-3p, hsa-miR-484,
hsa-miR-5011-5p, hsa-miR-505-3p, hsa-miR-511-3p, hsa-miR-5197-3p, hsa-miR-567, hsa-miR-5680, hsa-miR-574-5p, hsa-miR-6073, hsa-miR-6077, hsa-miR-6083, hsa-miR-6127, hsa-miR-6129, hsa-miR-6130, hsa-miR-6133, hsa-miR-615-3p, hsa-miR-622, hsa-miR-6507-5p, hsa-miR-662, hsa-miR-6760-5p, hsa-miR-6762-5p, hsa-miR-6770-5p, hsa-miR-6801-3p, hsa-miR-6810-3p, hsa-miR-6835-3p, hsa-miR-6845-5p,
hsa-miR-6867-5p, hsa-miR-6873-5p, hsa-miR-6878-5p, hsa-miR-7-5p, hsa-miR-744-5p, hsa-miR-769-5p, hsa-miR-7852-3p, hsa-miR-93-3p
